Curated Gene Ontology annotations of one organism
Evidence codes: ISS sequence or structural similarity

cytoplasm (cellular component, GO:0005737)
- CRYAA (Alpha-crystallin A chain): located in, ISS

nucleus (cellular component, GO:0005634)
- CRYAA: located in, ISS

Organism: Trichechus inunguis
